positive regulation of dopamine metabolic process
Bos taurus, Gene Ontology annotations

Any process that activates or increases the frequency, rate or extent of the chemical reactions and pathways involving dopamine.

Identifier: GO:0045964
Synonyms: positive regulation of dopamine metabolism; up regulation of dopamine metabolic process; up-regulation of dopamine metabolic process; upregulation of dopamine metabolic process
Parent terms: is a positive regulation of amine metabolic process; is a regulation of dopamine metabolic process
Regulates: positively regulates dopamine metabolic process
Child terms with annotated genes: positive regulation of dopamine biosynthetic process (1)
Aspect: biological process
Evidence codes: ISS sequence or structural similarity

Genes annotated directly (1):
- HPRT1 (hypoxanthine phosphoribosyltransferase 1): involved in, ISS

Further genes annotated to more specific terms (1):
PARK7
